# PMC10363146-41598 2023 38681 MOESM1 ESM.pdf-429-TRIB1 TRIB1

Organism: Homo sapiens
Source: Enrichr library Rummagene kinases
Set type: gene sets mined from supplementary tables of open-access papers
Resource: https://rummagene.com/

Genes (26):
- ACAN (aggrecan)
- ADGRE1 (adhesion G protein-coupled receptor E1)
- ARHGEF1 (Rho guanine nucleotide exchange factor 1)
- BCL10 (BCL10 immune signaling adaptor)
- CCNB2 (cyclin B2)
- CELSR3 (cadherin EGF LAG seven-pass G-type receptor 3)
- CIITA (class II major histocompatibility complex transactivator)
- CRYAB (crystallin alpha B)
- CSK (C-terminal Src kinase)
- CTDNEP1 (CTD nuclear envelope phosphatase 1)
- DCHS1 (dachsous cadherin-related 1)
- EBF1 (EBF transcription factor 1)
- F10 (coagulation factor X)
- FAM110B (family with sequence similarity 110 member B)
- GDAP1L1 (ganglioside induced differentiation associated protein 1 like 1)
- GPR19 (G protein-coupled receptor 19)
- HECA (HECA ribonucleoprotein granule regulator)
- IL17D (interleukin 17D)
- KLHDC7B (kelch domain containing 7B)
- LRRFIP2 (LRR binding FLII interacting protein 2)
- PCDHGA12 (protocadherin gamma subfamily A, 12)
- PELO (pelota mRNA surveillance and ribosome rescue factor)
- RBBP6 (RB binding protein 6, ubiquitin ligase)
- RCE1 (Ras converting CAAX endopeptidase 1)
- RPS6KA4 (ribosomal protein S6 kinase A4)
- ZSWIM6 (zinc finger SWIM-type containing 6)

Study: PMC10363146
